Transcription factor: E4F1 (E4F transcription factor 1)
Species: Homo sapiens
Database: ChEA3 tissue library, liver
Content: genes co-expressed with the factor in samples of this tissue

Co-expressed genes (300):
CAPN15, ADCK5, TELO2, CC2D1A, CACTIN, CAPN10, UCKL1, RHOT2, CLCN7, CXXC1, AMDHD2, TSC2, TBL3, MIB2, HSF1, GPS1, HDAC10, FASTK, ZFTRAF1, EDC4, TEPSIN, TMEM259, LZTR1, BRF1, AP5Z1,
ZNF205, INPP5E, FLYWCH1, POLRMT, WDR24, ATP13A1, CEP131, CPSF1, INTS11, GLI4, ZNF335, DHX34, ESS2, GAK, FAAP100, BRAT1, FBXL6, SIX5, BICRA, XAB2, APBA3, EEF1D, TAOK2, RTEL1-TNFRSF6B, TRABD,
ZNF598, GGA1, CROCC, YJU2B, CLASRP, RBM10, TRMT1, TUBGCP6, STX10, ZNF219, TRMT61A, ANKS3, EGLN2, C1orf159, MAP3K10, ZNF707, GTPBP6, TAFAZZIN, CHTF18, ALDH16A1, TYK2, RAB40C, KMT5C, PPP1R12C, GIGYF1,
TRMT2A, SCRIB, RBM42, PGP, ATAD3B, MAU2, DCAF15, RABEP2, NCLN, SLC12A9, MBD3, SGTA, REXO1, MROH1, NUBP2, DUS3L, ATXN2L, BOP1, DOHH, SNAPC4, OGFR, DVL1, FBRSL1, PPP2R3B, PPP1R35,
ZNF696, C1orf35, RP11-514P8.6, ZFP41, RNF126, RECQL4, CTB-50L17.10, RNF40, PPP1R16A, ANAPC2, ZBTB17, SETD1A, PIDD1, INO80E, SH2B1, DHX16, RFX1, LMF2, CFAP410, VPS51, RNPEPL1, PIAS4, AJM1, PUF60, LRRC14,
PCED1A, EHMT2, BTBD2, PLOD3, CSNK1G2, ZNF316, MED25, XRCC3, ANO8, NDOR1, APC2, FAM50A, RTEL1, MZF1, NECAB3, SUPT5H, SLC38A10, ZNF865, GMEB2, TONSL, PPP1R37, PTPN23, MED16, SPOUT1, TSNARE1,
WDR90, ATG4B, HGS, DUS1L, PRPF31, ASB16, INTS1, UNKL, SRRT, MAPK8IP3, TMEM94, GTPBP3, CNOT3, LRCH4, NPEPL1, U2AF2, MGRN1, SLC26A11, ARFRP1, DDX49, FBF1, CRTC1, ABCB8, FCSK, AGAP3,
CHERP, ABHD17A, SAFB2, PKD1P6, SCAF1, STRN4, PRR14, FKBP8, ZNF444, ZSWIM9, ENGASE, ZNF213, AXIN1, ZMIZ2, GPAA1, SIRT6, TRAF7, CCDC124, PTOV1, FZR1, LEMD2, PPIL2, EIF3G, MAP2K2, TBC1D10B,
LRRC45, ZNF282, TAF1C, SHARPIN, BAG6, DDX51, PKD1, RP11-958N24.1, CSNK1D, NOXA1, KIFC2, PKD1P1, OPLAH, SLX1A, MAZ, RECQL5, MAP2K7, RFNG, MTA1, MED24, GAA, SURF6, DHX30, TIGD5, IDUA,
TECPR1, EME2, SBF1, CCDC9, RP11-1212A22.1, RHBDD3, PFKL, SSBP4, LRSAM1, B3GAT3, SKIC2, MAF1, TRIM11, ZDHHC8, SUGP1, ABCD1, DOT1L, ZC3H3, INO80B, ADRM1, NOC4L, AFG3L1P, PLA2G6, ZBTB7B, PAGR1,
PCNX3, MEN1, TJAP1, TMEM201, CORO1B, NCAPH2, SYMPK, DNASE1L2, MED15, ATAD3A, PHLDB3, PACS2, SMPD4, SART1, AARS2, EPN1, DENND4B, TMEM115, ZNF768, NELFA, DAZAP1, RNF31, SF3A2, PNPLA6, TMEM161A,
ARHGAP33, CCDC22, POLD1, MUS81, TOP3B, TMUB1, WDR81, DDX41, NOC2L, CCHCR1, D2HGDH, CDC37, PRPF6, TBCD, WASH2P, PPAN, WRAP73, LONP1, ZNF787, MZT2B, FBXW5, EXD3, SACK1H, FAM229A, ACAP3
